Organism: Homo sapiens
Source: miEAA, miRPathDB GO Biological process mature

microRNAs (1):
hsa-miR-101-3p

microRNA set: synaptic vesicle transport
